# picropodophyllin

Organism: Homo sapiens
Source: Harmonizome dataset CTD Gene-Chemical Interactions
Set type: chemical
Association: gene-chemical associations by manual literature curation
Measurement: association by literature curation

Genes (10):
- IGF1 (insulin like growth factor 1)
- CDK1 (cyclin dependent kinase 1)
- BIRC5 (baculoviral IAP repeat containing 5)
- AKT1 (AKT serine/threonine kinase 1)
- MCL1 (MCL1 apoptosis regulator, BCL2 family member)
- MAPK3 (mitogen-activated protein kinase 3)
- NOTCH1 (notch receptor 1)
- IGF1R (insulin like growth factor 1 receptor)
- FOXO3 (forkhead box O3)
- MAPK1 (mitogen-activated protein kinase 1)

Link: http://ctdbase.org/detail.go?type=chem&acc=C415032
